PMC6978262 F2
Homo sapiens, Enrichr library PFOCR Pathways 2023

Study: PMC6978262
Set type: genes read from a pathway figure of a published paper
Resource: https://pfocr.wikipathways.org/

Genes (9):
- SIRT1 (sirtuin 1)
- MAK (male germ cell associated kinase)
- BACE1 (beta-secretase 1)
- ATG7 (autophagy related 7)
- MTOR (mechanistic target of rapamycin kinase)
- ATG10 (autophagy related 10)
- ATG12 (autophagy related 12)
- ATG5 (autophagy related 5)
- ATG9A (autophagy related 9A)
